RECQL (Homo sapiens): relations recorded in curated interaction databases

RECQL interacts with APLF (IntAct) [PMID 17396150]; AR (BioGRID) [PMID 35785414]; BANF1 (BioGRID) [PMID 19759913]; BAP1 (BioGRID) [PMID 35446349]; BRCA1 (IntAct/BioGRID) [PMID 29656893]; BRD4 (BioGRID) [PMID 32416067]; CDC34 (BioGRID) [PMID 29564676]; CENPM (BioGRID) [PMID 33961781]; CFTR (IntAct) [PMID 31324722]; CIT (BioGRID) [PMID 31586073]; CREB1 (IntAct/BioGRID) [PMID 25609649]; CYP1A1 (IntAct/BioGRID) [PMID 26186194, 28514442, 33961781]; DDB1 (BioGRID) [PMID 22705827]; DNAJB6 (BioGRID) [PMID 33961781]; E2F1 (BIND) [PMID 12808131]; EFTUD2 (BioGRID) [PMID 28515276]; EVA1B (BioGRID) [PMID 33961781]; FBXO32 (BioGRID) [PMID 33462405]; FEN1 (BioGRID) [PMID 26344197]; FOXA1 (IntAct/BioGRID) [PMID 25609649]; FOXC1 (IntAct/BioGRID) [PMID 25609649, 34551306]; FOXE1 (IntAct/BioGRID) [PMID 25609649]; FOXI2 (IntAct/BioGRID) [PMID 25609649]; FOXO1 (IntAct/BioGRID) [PMID 25609649]; GATA4 (BioGRID) [PMID 35182466].
RECQL interacts with GOLT1B (IntAct/BioGRID) [PMID 26496610]; GRPEL2 (BioGRID) [PMID 35831314]; H2AC1 (IntAct/DIP) [PMID 23396353]; H2BC10 (IntAct/BioGRID) [PMID 25281560, 34079125]; H2BC13 (IntAct/DIP) [PMID 23396353]; H2BC21 (BioGRID) [PMID 35271311]; H2BC4 (IntAct/BioGRID) [PMID 25281560, 34079125]; H2BC6 (IntAct/BioGRID) [PMID 25281560, 34079125]; H2BC7 (IntAct/BioGRID) [PMID 25281560, 34079125]; H2BC8 (IntAct/BioGRID) [PMID 25281560, 34079125]; H3-3A (BioGRID) [PMID 36089195]; H3-3B (BioGRID) [PMID 36089195]; H3C1 (IntAct/BioGRID) [PMID 25281560, 36089195]; H3C10 (IntAct/BioGRID) [PMID 25281560, 36089195]; H3C11 (IntAct/BioGRID) [PMID 25281560, 36089195]; H3C12 (IntAct/BioGRID) [PMID 25281560, 36089195]; H3C2 (IntAct/BioGRID) [PMID 25281560, 36089195]; H3C3 (IntAct/BioGRID) [PMID 25281560, 36089195]; H3C4 (IntAct/BioGRID) [PMID 25281560, 36089195]; H3C6 (IntAct/BioGRID) [PMID 25281560, 36089195]; H3C7 (IntAct/BioGRID) [PMID 25281560, 36089195]; H3C8 (IntAct/BioGRID) [PMID 25281560, 36089195]; HNF4A (BIND) [PMID 14988562]; HOXA2 (IntAct) [PMID 35016035]; HOXB2 (IntAct) [PMID 35016035].
RECQL interacts with HOXC5 (BioGRID) [PMID 33961781]; HSPA1A (BioGRID) [PMID 32687490]; HSPA1B (BioGRID) [PMID 32687490]; HSPA7 (BioGRID) [PMID 32687490]; HSPA8 (BioGRID) [PMID 32687490]; IFIT5 (BioGRID) [PMID 35831314]; IQCJ-SCHIP1 (BioGRID) [PMID 33961781]; ITFG1 (BioGRID) [PMID 25437307]; JUN (IntAct) [PMID 25609649]; KIF14 (BioGRID) [PMID 31586073]; KPNA2 (IntAct/BioGRID/HPRD) [PMID 9168958]; KPNA4 (IntAct/BioGRID/HPRD) [PMID 9168958]; LGALS9 (BioGRID) [PMID 31995728]; LINC00632 (BioGRID) [PMID 36527092]; LRRK2 (IntAct) [PMID 31046837]; MAB21L2 (IntAct/BioGRID) [PMID 30833792]; MAP7 (BioGRID) [PMID 22863883]; MAPT (IntAct) [PMID 26269332]; MAX (BIND/IntAct/BioGRID) [PMID 12808131, 25609649]; MDC1 (IntAct/BioGRID) [PMID 29656893]; MDM2 (BioGRID) [PMID 24147044]; MED20 (IntAct/BioGRID) [PMID 25281560]; MSH2 (BioGRID) [PMID 26344197]; MTPN (BioGRID) [PMID 33961781]; MVK (BioGRID) [PMID 35831314].
RECQL interacts with MYC (BIND/BioGRID) [PMID 12808131, 29467282, 36424410]; NEIL3 (BioGRID) [PMID 35031058]; NFATC1 (IntAct/BioGRID) [PMID 25609649]; NR2C2 (BioGRID) [PMID 30463901]; NTNG1 (BioGRID) [PMID 33961781]; NTRK1 (BioGRID) [PMID 25921289]; NUPR1 (BioGRID) [PMID 32780723]; OPTN (BioGRID) [PMID 33545068]; PARP1 (IntAct/DIP/BioGRID) [PMID 23396353, 35271311]; PCBP1 (BioGRID) [PMID 27684187]; PIH1D1 (BioGRID) [PMID 28515276]; PLEKHA4 (BioGRID) [PMID 31091453]; PLS3 (BioGRID) [PMID 35831314]; PML (BioGRID) [PMID 34795231]; PRKN (BioGRID) [PMID 35256949, 35509820]; PSMC5 (IntAct/BioGRID) [PMID 28514442, 33961781]; RABIF (BioGRID) [PMID 33961781]; RBPJ (IntAct/BioGRID) [PMID 25609649]; RPA1 (HPRD) [PMID 15096578]; RPL35A (BioGRID) [PMID 33961781]; RPN2 (BioGRID) [PMID 36168628]; RRP1B (IntAct) [PMID 20926688]; RTCB (BioGRID) [PMID 35831314]; RYBP (IntAct) [PMID 34316702]; SCHIP1 (BioGRID) [PMID 33961781].
RECQL interacts with SCRT2 (BioGRID) [PMID 33961781]; SHLD2 (BioGRID) [PMID 30154076]; SIRT7 (BioGRID) [PMID 22586326]; SNRNP27 (IntAct/BioGRID) [PMID 28514442, 33961781]; STAU1 (BioGRID) [PMID 30948266, 36232890]; SWSAP1 (IntAct) [PMID 31665741]; SYNCRIP (IntAct/BioGRID) [PMID 26496610]; TAF1 (BIND) [PMID 12808131]; TEAD2 (IntAct/BioGRID) [PMID 25609649]; TGOLN2 (BioGRID) [PMID 35696571]; TIPARP (BioGRID) [PMID 35439318]; TOMM34 (BioGRID) [PMID 35831314]; TP53 (BioGRID) [PMID 32807901]; TP53BP1 (IntAct/BioGRID) [PMID 29656893]; TPT1 (BioGRID) [PMID 28846114]; TRAF3IP1 (IntAct) [PMID 31413325]; TRIM28 (BioGRID) [PMID 29955894]; TRIM67 (BioGRID) [PMID 36215168]; TXNRD2 (BioGRID) [PMID 35831314]; UBC (BioGRID) [PMID 28190767]; USP47 (IntAct/BioGRID) [PMID 28514442, 33961781]; WIF1 (BioGRID) [PMID 33961781]; XRCC5 (IntAct/DIP) [PMID 23396353]; XRCC6 (IntAct/DIP) [PMID 23396353]; ZRANB1 (BioGRID) [PMID 35944360].